regulation of skeletal muscle satellite cell proliferation
Sus scrofa, Gene Ontology annotations

Any process that modulates the frequency, rate or extent of skeletal muscle satellite cell proliferation.

Identifier: GO:0014842
Parent terms: is a regulation of skeletal muscle cell proliferation
Regulates: regulates skeletal muscle satellite cell proliferation
Child terms with annotated genes: negative regulation of skeletal muscle satellite cell proliferation (4)
Aspect: biological process
Evidence codes: IBA biological aspect of ancestor; IEA electronic annotation; ISS sequence or structural similarity

Genes annotated directly (3):
- CFLAR (CASP8 and FADD like apoptosis regulator): involved in, IEA
- MYOG (myogenin): involved in, IEA; ISS
- PPARD (peroxisome proliferator activated receptor delta): involved in, IBA; IEA

Further genes annotated to more specific terms (4):
- AKIRIN1 (akirin 1)
- EPHB1 (EPH receptor B1)
- MSTN (myostatin)
- SIX5 (SIX homeobox 5)
